Organism: Caenorhabditis elegans
Source: Gene Ontology annotations
Aspect: biological process
Evidence codes: IBA biological aspect of ancestor

Genes annotated directly (3):
- F49E10.2 (Carotenoid oxygenase): involved in, IBA
- bcmo-1 (Beta,beta-carotene 9',10'-oxygenase): involved in, IBA
- bcmo-2 (Beta,beta-carotene 9',10'-oxygenase): involved in, IBA

GO term: retinal metabolic process
The chemical reactions and pathways involving retinal, a compound that plays an important role in the visual process in most vertebrates. In the retina, retinal combines with opsins to form visual pigments. Retinal is one of the forms of vitamin A.
Identifier: GO:0042574
Synonyms: retinal metabolism; retinaldehyde metabolic process; retinaldehyde metabolism
Parent terms: is a retinoid metabolic process; is a aldehyde metabolic process; is a olefinic compound metabolic process
